Organism: Sus scrofa
Source: Gene Ontology annotations
Aspect: biological process
Evidence codes: IEA electronic annotation

Genes annotated directly: involved in, IEA (4):
- GAL (galanin and GMAP prepropeptide)
- GALR1 (galanin receptor 1)
- CRH (corticotropin releasing hormone)
- GHRL (ghrelin and obestatin prepropeptide)

GO term: positive regulation of cortisol secretion
Any process that activates or increases the frequency, rate or extent of the regulated release of cortisol from a cell.
Identifier: GO:0051464
Synonyms: up regulation of cortisol secretion; up-regulation of cortisol secretion; upregulation of cortisol secretion
Parent terms: is a regulation of cortisol secretion; is a positive regulation of glucocorticoid secretion
Regulates: positively regulates cortisol secretion
